ZNF581 (zinc finger protein 581)
Homo sapiens, ChEA3 tissue library, lung

Content: genes co-expressed with the factor in samples of this tissue

Co-expressed genes (300):
MRPL10, TSEN34, SSNA1, SNAPC2, AIP, TMUB1, HIGD2A, MAF1, ZNF524, PGLS, CDC34, OXLD1, LMAN2, CLPP, MRPS34, MZT2B, SCAND1, MRPL43, YDJC, MDH2, RPS5, ATP5F1D, PPP4C, PQBP1, MPG,
EEF1D, RPS2, MZT2A, PRELID1, ALKBH7, ALDOA, TSSC4, MLST8, APRT, MRPL37, RPS19BP1, PUF60, THAP4, UXT, VDAC2, C1orf35, ISOC2, METTL26, SDHAF1, NOB1, SLC25A1, SHARPIN, MRPL44, IGBP1, PDRG1,
NDUFB11, TMEM203, MIF, TFG, BTF3, LSM4, TUSC2, CUEDC2, TRAPPC6A, PRR7, RPL18, AURKAIP1, RNF113A, BLOC1S4, CSNK2B, CDK5, RNF126, NAT14, SF3B5, TPRA1, MRPL28, KRT10, YIF1A, LSM10, DGCR6L,
RPL18A, ANTKMT, EMC9, THEM6, AKR7A2, TMED1, POP7, EMC6, EIF3D, EIF4EBP1, ZFPL1, CHCHD1, SDHB, MYG1, WDR18, CCDC124, RCE1, NT5C, DDX49, RPL28, RAB5IF, MED10, ZNHIT2, RPS3, MRGBP,
COMMD5, FAM174C, CIAO2B, SURF1, NME3, LRRC42, RPL8, HMCES, COASY, TIMM17B, NUBP2, DNPH1, TNNT1, TRAF2, HSPE1-MOB4, UBL7, NELFE, TECR, UBE2D2, DDT, CYC1, UQCRFS1P1, ECI1, IDH3G, GPKOW,
NHP2, RPS19, SLC25A39, IDH3B, EIF3I, FAM162A, DHPS, SNRPA, COX7A2L, MVB12A, SLC25A11, METTL23, THAP8, RPP25L, CDK2AP2, UQCC6, HAX1, RNF187, SURF2, NFKBIL1, BRMS1, RPL19, ZNF296, JOSD2, PPP1R14B,
COPE, TSR3, NCBP2AS2, TPI1, ELOF1, SNU13, PXMP2, RPL10, POLR1H, RPL29, TRIM11, COX4I1, DDX28, LENG1, DRG1, CHST7, EIF3G, TRPT1, NDUFB10, FBXL15, NDUFA12, RNPS1, RPL32P29, HACL2, MAP2K2,
GFER, MCRIP2, NAA10, CLIC1, POLR2J, HDHD5, FTSJ1, RPS14, DDIT4, SDF2L1, GET4, EMD, SF3B6, PPP2R1A, EIF3H, STX10, BCAP31, STOML2, BAK1, MRPS26, YARS1, FARSA, CUTA, ATP5MC2, DOHH,
MRPL45, EXOSC5, COMTD1, FAM241B, PUSL1, TMEM183A, ADISSP, GPS1, ZNF622, TSG101, UQCRFS1, RPUSD1, EIF3F, MRPL12, PPP6R1, PARL, SLC33A2, NAXE, RP11-651P23.4, ORAI1, FAU, ADAT3, BABAM1, EBP, RNF5,
PPP2CA, LDHA, LSM2, CCDC51, TRIAP1, ARL6IP4, POLRMT, MRPS15, ZC3H3, PSMD8, ETHE1, UBXN1, C8orf82, NOC4L, SNRPB, CLTB, MMADHC, TMEM238, ABT1, STUB1, RANGRF, ZNF408, ARPC5L, ADRM1, NDUFB4,
COX8A, MRM3, ADAP1, IMP3, RBMX2, NMB, PIH1D1, RPLP0, PLAAT3, ENDOG, FIBP, NUDT2, UQCRC1, RAB9A, POMGNT2, CHCHD2, TMEM186, ACD, GLRX2, CD2BP2, GCAT, RPL13A, MCTS1, FBL, PREB,
MBOAT7, GUK1, SLC61A1, ADA, B4GALT7, DNTTIP1, RTF2, REEP6, EIF3K, DAXX, MACROD1, SHMT2, ZDHHC12, HSF1, NT5C3B, REEP4, RACK1, DCXR, KARS1, NDUFA8, KRT10-AS1, B4GALT3, ZNF787, LRRC61, MRPL23
